GO term: glycosphingolipid biosynthetic process
Species: Canis lupus familiaris
Database: Gene Ontology annotations
Description: The chemical reactions and pathways resulting in the formation of a glycosphingolipid, a compound composed of a ceramide backbone covalently linked to at least one carbohydrate moiety.
Identifier: GO:0006688
Synonyms: glycosphingolipid anabolism; glycosphingolipid biosynthesis; glycosphingolipid formation; glycosphingolipid synthesis; glycosylceramide biosynthetic process
Parent terms: is a glycosphingolipid metabolic process; is a glycolipid biosynthetic process; is a sphingolipid biosynthetic process
Child terms with annotated genes: lactosylceramide biosynthetic process (1); ganglioside biosynthetic process (13); globoside biosynthetic process (1); glucosylceramide biosynthetic process (2); galactosylceramide biosynthetic process (3)
Aspect: biological process
Evidence codes: IBA biological aspect of ancestor; IEA electronic annotation; ISS sequence or structural similarity

Genes annotated directly (3):
- A4GALT (alpha 1,4-galactosyltransferase): involved in, IBA; IEA
- A3GALT2 (alpha 1,3-galactosyltransferase 2): involved in, IBA
- FUT9 (fucosyltransferase 9): involved in, ISS; IEA

Genes annotated directly: involved in, IEA (6):
- B4GALT6 (beta-1,4-galactosyltransferase 6)
- DEGS1 (delta 4-desaturase, sphingolipid 1)
- KDSR (3-ketodihydrosphingosine reductase)
- SPTLC2 (serine palmitoyltransferase long chain base subunit 2)
- ST6GALNAC6 (ST6 N-acetylgalactosaminide alpha-2,6-sialyltransferase 6)
- TM9SF2 (transmembrane 9 superfamily member 2)

Further genes annotated to more specific terms (18):
B3GALT4, B4GALNT1, B4GALT3, B4GALT4, B4GALT5, FA2H, PLEKHA8, ST3GAL1, ST3GAL2, ST6GALNAC3, ST6GALNAC4, ST6GALNAC5, ST8SIA2, ST8SIA3, ST8SIA4, ST8SIA6, UGCG, UGT8
